PKD/Chitinase domain
Homo sapiens, Harmonizome dataset InterPro Predicted Protein Domain Annotations

Link: https://www.ebi.ac.uk/interpro/entry/IPR022409
Set type: protein domain
Association: protein-protein domain associations by sequence similarity to domain signatures
Measurement: association by computational motif search

Genes (9):
PMEL SORCS1 SORCS2 KIAA0319L PKD1L1 KIAA0319 GPNMB PKD1 LRP11
